Organism: Homo sapiens
Source: Enrichr library PanglaoDB Augmented 2021
Set type: marker genes of a cell type
Resource: https://panglaodb.se/

Genes (151):
MITF HLA-DOB GUSBP11 TRAF3IP3 TCL1A GPR65 IL2RA BEND5 PYHIN1 FCRL3 SASH3 CD79B DOCK8 NCKAP1L IGLL3P PNOC LCP2 EAF2 CYTIP LY86 ACAP1 BRAF MYO1G MPEG1 NCF4
CEACAM21 MS4A1 BTLA FCRL2 FOXP1 LINC00926 CD52 BCL7A NMBR VNN2 IGKC RALGPS2 GMFG NKG7 IKZF3 LTB C16orf54 SLAMF6 NCF1 NCF1C ARHGAP30 SIT1 EVI2B WDFY4 FCRL1
BIRC3 STAP1 SIGLEC10 MEP1A IGHM CD244 TLR10 GPR18 JAML CD37 ARHGAP9 BIN2 RASGRP2 STAG3 FCER2 SNX20 CR2 CTSS SLAMF1 HHEX NCF1B GVINP1 SPIB P2RX5 PSG2
GPR174 FGD2 ITGAL UGT1A8 ARHGAP25 LILRB1 MICAL3 TBC1D10C CD72 ABCB4 TNFRSF13C CXCR5 RASAL3 GAPT IL16 MME BLK IRF8 ADAM28 BANK1 NAPSB FRK TBX21 IL10RA CD74
CD180 CD22 SELL CD53 SIK1 CLEC17A LY9 SP140 S1PR4 PSTPIP1 ZNF286A FCGR2B P2RY14 DPEP2 VPREB3 CD2 CR1 CD1C CD48 SLC12A1 IGHD P2RY10 CD19 HLA-DQB1 IL4R
IL2RG CD84 RCSD1 RHOH TNFSF8 PLEK MAP4K1 DOK2 PARVG FGR BACH2 WAS CD69 CD79A MYO1F TAGAP PTPRC LILRB2 CD86 IKZF1 TMC8 CYTH4 PTPRCAP MNDA CD300A
IL12RB1

Gene list: B Cells Naive
